Relations of Homo sapiens ACTMAP in MSigDB transcription factor motif sets, through Pathway Commons

ACTMAP has its expression controlled by LEF1; MYC; NKX2-1; SREBF1.